# SPI1 (Spi-1 proto-oncogene)

Organism: Homo sapiens
Source: ChEA3 tissue library, urinary
Content: genes co-expressed with the factor in samples of this tissue

Co-expressed genes (300):
HCK, WAS, SLC15A3, FOLR2, HLA-DRB1, PLEK, MYO1G, TYROBP, DOK2, PARVG, ZMYND15, FGR, NCF4, SEPTIN4, LRRC25, ITGAM, CD14, CSF1R, FCN1, RNF130, ARHGAP9, MTCO1P24, IRF8, C1QB, CD300A,
CTD-2026G22.1, VSIG4, BTK, LST1, TBX21, FERMT3, CORO1A, CYTH4, CD163, BIN2, HLA-DRA, MS4A4A, NR4A3, CD4, C1QA, SNRPFP1, GGTA1P, C3AR1, FASLG, PTK2B, C1QC, MS4A7, CD40LG, SMCO4, HK3,
NFAM1, RGS1, IFI30, HLA-DPB1, SOCS3, HERPUD1, BTG1, ARHGAP30, HLA-F, CTC-398G3.1, HLA-DRB5, C19orf38, RPL10P3, SNX20, CD3E, ABI3, MAPKAPK2, RP1-101G11.2, STAT5A, PLCB2, SECTM1, HLA-DMA, SIGLEC7, BTF3P9, HLA-DRB3,
GLOD5, FMNL1, RIN3, TNFRSF1B, DOCK2, PLEKHO2, HLA-G, SLC25A28, ADAP2, MBD2, CD300E, KLF4, RP11-548K23.11, NR4A2, GPSM3, NUPR1, OSM, JUNB, TRBV3-1, RPS23P8, RASAL3, HLA-DPA1, SMARCA2, CBFA2T3, ITGB7,
CTC-260E6.2, MYO1F, FOLH1, ZFP91-CNTF, AC016739.2, HLA-DOA, HDC, RNASE1, FES, MAF, PIK3R5, LILRB2, CD180, IL32, HCST, RP13-93L13.2, THRA, CCN5, BAIAP2L2, RGCC, RP1-22N22.1, HCLS1, HLA-DRB4, GIMAP5, CD74,
RP11-480I12.2, GPR34, RP11-425L10.1, CLEC10A, TENT4B, AC079150.2, PNRC1, SKAP1, CYBB, HLA-DQB1, MIA2, TFAP2B, TAGAP, PLA2G7, RPS19P1, KDM6B, PES1P2, CLEC4A, TMEM176B, NTRK1, NDEL1, CD247, SOCS1, HAVCR2, IL27,
RUNX3, RAB20, CTB-47B8.1, ACTG1P21, CD3D, RP1-182O16.1, TOMM20P2, RPL7AP38, CD37, RP11-274B18.3, AC104076.2, HERPUD2, RP4-803A2.1, RAP1BP1, RP11-343B5.1, ABCD1P5, RPL7P5, ACTR3P3, IGHG4, RP11-129H15.4, RP11-490K7.1, RPS23P7, SASH3, AC004920.2, RPL35P5,
RPL18P13, RP1-146I3.1, LTB, RP6-218J18.2, NCKAP1L, PRR13P4, RPSAP28, RPL21P13, PLAAT4, ITPR1, RP11-829H16.2, RP11-543E8.2, RP11-369G6.2, AP000568.2, IGFLR1, RP11-313E4.1, PFN1P11, MYO16, RPL17P20, RPL36AP6, RP5-1099D15.1, AC108039.1, NUCKS1P1, RPL17P51, HNRNPA3P2,
RP11-23F23.3, RP11-157J24.1, RPS4XP3, RPS7P6, AC026271.5, DMRTC1B, NPM1P49, RP11-386M24.4, FCGR3A, HLA-DRB8, RPS7P11, AC068137.13, AC009263.2, DNAJA1P5, RPL10L, CTA-242H14.1, EEF1B2P2, ERP29P1, BTF3P7, RP11-229A12.2, RP11-329A14.2, WASF4P, ATP5PBP7, CTB-95D12.1, RP4-570O12.2,
EEF1A1P27, PHOX2A, AC016716.1, IGHV1-68, RPL21P6, RPSAP31, RP11-138H8.4, RP11-438L7.3, PFN1P10, RP5-837J1.1, VPS35P1, FYB1, AC017079.3, HMGB1P30, HNRNPA1P46, RP11-32B5.1, UBBP4, CTB-85P21.1, RIOK3P1, RP11-467L13.4, RPS4XP17, POTEJ, KLF2, CTD-2122P11.1, RP1-136J15.5,
HNRNPH1P3, MSR1, ARL2BPP2, AC005795.1, PGAM1P2, AC099535.4, YPEL3, RP11-215P8.1, AC006445.6, RPL5P29, RP3-406A7.3, RP11-147K6.2, CD300LB, RPL29P24, RP11-126D17.1, RP11-396C23.3, IGHG3, RP11-1217F2.1, PDE4A, RP11-106D4.3, YWHABP1, RPS15AP9, COX6CP16, BTF3L4P3, AC114755.4,
TAOK3, TRIM34, RP3-510O8.3, B3GNT2P1, AFG3L2P1, RP11-347H15.2, CTD-2061E19.1, CTC-512J14.7, RP11-305L7.5, PEBP1P2, PTP4A1P2, RPL34P33, RPL30P14, RP13-75G22.1, MTRNR2L13, PTPN6, SEPTIN7P8, DMRTC1, RP11-524L6.2, RP11-322A17.1, RP11-166J22.1, GKAP1, ACTBP11, RPS8P3, RP11-123M21.2
